Transcription factor: ZNF345 (zinc finger protein 345)
Species: Homo sapiens
Database: ChEA3 tissue library, circulatory
Content: genes co-expressed with the factor in samples of this tissue

Co-expressed genes (300):
CFAP97D1, RHD, PRDM7, ZKSCAN3, OPRD1, GPLD1, AP4S1, ZNF660, ZNF493, ZNF273, MCF2L2, FAM221A, SAG, ZNF891, CTC-281F24.3, SLC24A4, RP11-111M22.2, NPFFR1, ZNF665, ZNF101, KIF6, FOXL2NB, TNRC6B, DMAC2L, TMEM266,
ZNF430, NANOG, TCF23, FRRS1L, ZNF556, ADGRF1, METTL21A, HYCC2, GIPR, ZNF382, RSKR, ZNF713, MDM4, FAM227A, SRARP, ZNF383, LRRC74B, NEK5, SEC14L5, ZNF793, TOGARAM2, WDR31, KIR3DX1, C5AR2, C16orf54,
SLC14A2, MAS1, PGBD4, MLANA, SDK2, ZNF652, CA5A, SPIB, CYP3A5, RNF157, ZNF540, HLA-DQA1, CDH7, FBXO48, ZC3H12D, TMEM213, CD226, PIAS2, ANKS4B, ZNF253, SPN, IYD, RYR3, RASSF6, CYP1A2,
CHRNA7, CTCFL, SCIN, ZNF566, MRPS17P1, RP11-586D19.1, ZBP1, ZNF483, KCNA7, PTCHD1, ZNF674, ARIH1, GPM6B, CYP4F8, RP11-307A17.2, NCOA1, SH2D3A, BBIP1, GTF2IRD2, RFFL, SLC27A5, LILRA2, TCEANC, EML6, RPS6KA5,
CATSPER2, RP11-10O17.1, TRMT9B, KLHL33, QTMAN, FCRL2, VENTX, VWA5B1, GREB1, RC3H1, PLEKHD1, TMC4, FBXL20, ABHD18, ZNF396, SYCP3, RO60, SFXN2, SUZ12P1, CA5B, HCAR1, SAR1B, CAMK1D, ZNF527, TRIM73,
ESR2, LIN28A, ZNF385C, MYCBPAP, C12orf60, ZNF766, ZNF662, BACH2, SPATA1, TTYH1, AC010287.1, SLC35E3, CA6, HOGA1, UPB1, PAPOLG, ZNF169, SLC15A1, PTBP2, RP11-762H8.2, ZNF835, ACVR2B, PCBD2, FZD3, PATL2,
ZCCHC8, FAM227B, ZNF43, NRDE2, PRSS27, LINS1, ATP1B2, TRIM13, HERC2P8, GCNT3, CARF, MTPAP, SLC9A4, RNASEH2B, ANXA13, ZNF571, SEPTIN14, BCORP1, RIC3, ZNF969P, MOGAT3, CFAP74, HYKK, FBXO27, SEC14L6,
HERC2P5, CACNA1A, SLC4A5, NFAM1, MACC1, TRIM72, ZNF829, C3orf62, PLA2G4D, AP003068.18, INAVA, KLHDC1, GPR83, TMEM236, CFAP68, ZNF224, TLK1, SRGAP3, ZNF568, CHST12, ZFP82, ATXN3, ZNF37BP, ASB3, TSPAN10,
ZFAND4, RP5-1198O20.5, SPIRE2, MGAT4C, TFAP4, ASPA, PCDHGA8, PDE6A, SLC30A2, ADCY2, AC073065.3, ETNK1, ARL17B, CEP43, AKAP5, GABPB2, ZNF789, RASGEF1B, ZNG1E, WFDC1, YWHAQP5, GVQW1, TLR10, MARVELD3, C15orf40,
CCR4, INO80D, ANKDD1A, DUSP28, GSTO2, TTC39B, ZNF774, DISP2, ZNF431, FBXO24, ITK, KCNMB1, ACSF3, STAG3L3, RP11-231P20.2, RP11-1016B18.1, MTHFD2L, ETFBKMT, GLB1L3, ZNF121, ZNF506, ZBTB8B, VASH2, ZBTB20, CDC20B,
DENND2C, RP11-515E23.1, ARL11, SMIM31, CROCCP3, RPP14, PPM1K, BDH1, CTD-2311M21.2, ZNF844, ZNF208, ZNF66, SLC36A2, ST6GAL2, SFI1, ZNF826P, KCNJ5, WDR17, THAP5, LAX1, ABHD1, NRG4, PLXDC1, RPL32P3, ZNF611,
AS3MT, ZNF85, ABRAXAS1, AMY2B, UBE3D, VAV1, PLA2G2D, CDKL1, DGKE, RGR, KANSL1, GANC, ARK2N, SATB1, WNT2B, AC000367.1, ACSBG1, RFTN2, SLC5A5, UQCRHL, FAM186A, ZNF8, ZNF546, ACKR2, TRAPPC2
